# CXADR

Organism: Homo sapiens
Source: miEAA, miRTarBase mature

microRNAs (4):
hsa-miR-26b-5p, hsa-miR-296-3p, hsa-miR-342-3p, hsa-miR-375-3p
